Gene list: BRWD1-AS2
Species: Homo sapiens
Database: Enrichr library lncHUB lncRNA Co-Expression
Set type: genes whose expression correlates most with the named gene across public RNA-seq samples
Resource: https://amp.pharm.mssm.edu/lnchub/

Genes (100):
ABHD14A, ANKRD13C-DT, ANTKMT, ARIH2OS, BOLA1, C11orf71, C19orf73, CATSPERH, CCDC142, CCDC159, CCDC71, CCS, CDPF1, CFAP410, CNBD2, COQ4, CUTA, CYB5D2, DALRD3, DGCR6L, DNAJC30, DNAJC4, DPM3, ECI1, EIF4EBP3,
ELP6, EMC9, ENDOG, FMC1, GATD3, GATD3B, GPR137, HDDC3, HEXIM2, HINT2, IFT43, INO80B, INO80B-WBP1, JMJD8, KLHDC9, MACROD1, MBLAC1, METTL25B, MRPL24, MRPL41, MRPL53, MRPL55, MRPS26, NAA38, NDUFA13,
NDUFA7, NDUFAF3, NDUFB1, NDUFB10, NDUFS8, NDUFV3, NMRAL1, NPRL2, NSMCE1, OCEL1, OXLD1, PEX11G, PEX39, PIGP, PIGQ, PNKP, RNF208, RPP25L, SCAND1, SLC33A2, SLC5A2, STUB1, SURF1, SWI5, SWSAP1,
TAF6L, TEX264, TMEM115, TMEM205, TMEM223, TMEM256, TMEM42, TRAPPC6A, TREX1, TRPT1, TUT1, UFSP1, UQCC5, VPS28, WBP1, WDR24, WDR83, YBEY, ZFPL1, ZFTRAF1, ZMAT5, ZNF688, ZNF747, ZNF837, ZNHIT2
